negative regulation of T cell mediated immunity
Mus musculus, Gene Ontology annotations

Any process that stops, prevents, or reduces the frequency, rate, or extent of T cell mediated immunity.

Identifier: GO:0002710
Synonyms: down regulation of T cell mediated immunity; down-regulation of T cell mediated immunity; downregulation of T cell mediated immunity; negative regulation of T lymphocyte mediated immunity; negative regulation of T-cell mediated immunity; negative regulation of T-lymphocyte mediated immunity
Parent terms: is a negative regulation of lymphocyte mediated immunity; is a regulation of T cell mediated immunity; is a negative regulation of adaptive immune response based on somatic recombination of immune receptors built from immunoglobulin superfamily domains
Regulates: negatively regulates T cell mediated immunity
Child terms with annotated genes: negative regulation of type IV hypersensitivity (2); negative regulation of T cell mediated cytotoxicity (7); negative regulation of T cell cytokine production (8); negative regulation of T cell mediated immune response to tumor cell (15)
Aspect: biological process
Evidence codes: IDA direct assay; IMP mutant phenotype; ISO sequence orthology

Genes annotated directly (4):
- Cd80 (CD80 antigen): involved in, ISO
- Nod2 (nucleotide-binding oligomerization domain containing 2): acts upstream of or within, IMP PMID:16949315
- Dusp22 (dual specificity phosphatase 22): acts upstream of or within, IMP PMID:24714587
- Clec4g (C-type lectin domain family 4, member g): acts upstream of or within, IDA PMID:19632227; IMP (occurs in liver; negatively regulates T cell mediated immunity) PMID:19632227; IMP (occurs in liver; negatively regulates T cell mediated immunity) PMID:23487419

Further genes annotated to more specific terms (31):
- 4930438A08Rik (RIKEN cDNA 4930438A08 gene)
- Ahr (aryl-hydrocarbon receptor)
- Arg1 (arginase, liver)
- Cd274 (CD274 antigen)
- Ceacam1 (CEA cell adhesion molecule 1)
- Fbxo38 (F-box protein 38)
- Foxp3 (forkhead box P3)
- Hfe (homeostatic iron regulator)
- Ifnb1 (interferon beta 1, fibroblast)
- Il20rb (interleukin 20 receptor beta)
- Il4i1 (interleukin 4 induced 1)
- Il7r (interleukin 7 receptor)
- Klhl22 (kelch-like 22)
- Klrd1 (killer cell lectin-like receptor, subfamily D, member 1)
- Lag3 (lymphocyte-activation gene 3)
- Lao1 (L-amino acid oxidase 1)
- Mapk3 (mitogen-activated protein kinase 3)
- Muc4 (mucin 4)
- Nckap1l (NCK associated protein 1 like)
- Pdcd1 (programmed cell death 1)
- Ppp3cb (protein phosphatase 3, catalytic subunit, beta isoform)
- Prkaa1 (protein kinase, AMP-activated, alpha 1 catalytic subunit)
- Ptprc (protein tyrosine phosphatase receptor type C)
- Slamf1 (signaling lymphocytic activation molecule family member 1)
- Smad7 (SMAD family member 7)
- Spn (sialophorin)
- Tbx21 (T-box 21)
- Ufl1 (UFM1 specific ligase 1)
- Usp5 (ubiquitin specific peptidase 5 (isopeptidase T))
- Vsir (V-set immunoregulatory receptor)
- Ywhag (tyrosine 3-monooxygenase/tryptophan 5-monooxygenase activation protein, gamma polypeptide)
